Organism: Homo sapiens
Source: DisGeNET, all sources
Class: Disease or Syndrome

Score 0.3 or more (13):
- CALCA (calcitonin related polypeptide alpha)
- CALCR (calcitonin receptor)
- CASR (calcium sensing receptor)
- CYP24A1 (cytochrome P450 family 24 subfamily A member 1)
- CYP27B1 (cytochrome P450 family 27 subfamily B member 1)
- IL6 (interleukin 6)
- TNFRSF11B (TNF receptor superfamily member 11b)
- PTH (parathyroid hormone)
- PTHLH (parathyroid hormone like hormone)
- SLC34A1 (solute carrier family 34 member 1)
- TNF (tumor necrosis factor)
- TNFSF11 (TNF superfamily member 11)
- KL (klotho)

Disease: Milk-Alkali Syndrome
UMLS: C0026141
